Gene list: Protein-tyrosine phosphatase, receptor/non-receptor type
Species: Homo sapiens
Database: Harmonizome dataset InterPro Predicted Protein Domain Annotations
Link: https://www.ebi.ac.uk/interpro/entry/IPR000242
Set type: protein domain
Association: protein-protein domain associations by sequence similarity to domain signatures
Measurement: association by computational motif search

Genes (38):
- PTPN9 (protein tyrosine phosphatase non-receptor type 9)
- PTPN7 (protein tyrosine phosphatase non-receptor type 7)
- PTPN22 (protein tyrosine phosphatase non-receptor type 22)
- PTP4A2 (protein tyrosine phosphatase 4A2)
- PTPN21 (protein tyrosine phosphatase non-receptor type 21)
- PTPN20 (protein tyrosine phosphatase non-receptor type 20)
- PTPN18 (protein tyrosine phosphatase non-receptor type 18)
- PTPN13 (protein tyrosine phosphatase non-receptor type 13)
- PTP4A1 (protein tyrosine phosphatase 4A1)
- PTPRB (protein tyrosine phosphatase receptor type B)
- PTPRN2 (protein tyrosine phosphatase receptor type N2)
- PTPRD (protein tyrosine phosphatase receptor type D)
- PTPN14 (protein tyrosine phosphatase non-receptor type 14)
- PTPRJ (protein tyrosine phosphatase receptor type J)
- PTPN4 (protein tyrosine phosphatase non-receptor type 4)
- PTPN23 (protein tyrosine phosphatase non-receptor type 23)
- PTPRA (protein tyrosine phosphatase receptor type A)
- PTPN1 (protein tyrosine phosphatase non-receptor type 1)
- PTPRF (protein tyrosine phosphatase receptor type F)
- PTPRC (protein tyrosine phosphatase receptor type C)
- PTPN6 (protein tyrosine phosphatase non-receptor type 6)
- PTPRT (protein tyrosine phosphatase receptor type T)
- PTPN11 (protein tyrosine phosphatase non-receptor type 11)
- PTPN12 (protein tyrosine phosphatase non-receptor type 12)
- PTPRN (protein tyrosine phosphatase receptor type N)
- PTPRS (protein tyrosine phosphatase receptor type S)
- PTPRU (protein tyrosine phosphatase receptor type U)
- PTPRR (protein tyrosine phosphatase receptor type R)
- PTPRZ1 (protein tyrosine phosphatase receptor type Z1)
- PTPRO (protein tyrosine phosphatase receptor type O)
- PTPN2 (protein tyrosine phosphatase non-receptor type 2)
- PTPRE (protein tyrosine phosphatase receptor type E)
- PTP4A3 (protein tyrosine phosphatase 4A3)
- PTPN5 (protein tyrosine phosphatase non-receptor type 5)
- PTPRM (protein tyrosine phosphatase receptor type M)
- PTPRG (protein tyrosine phosphatase receptor type G)
- PTPN3 (protein tyrosine phosphatase non-receptor type 3)
- PTPRK (protein tyrosine phosphatase receptor type K)
